positive regulation of RIG-I signaling pathway
Sus scrofa, Gene Ontology annotations

Any process that activates or increases the frequency, rate or extent of RIG-I signaling pathway.

Identifier: GO:1900246
Synonyms: positive regulation of DDX58 signaling pathway; positive regulation of retinoic acid inducible gene I signaling pathway; positive regulation of RIG-I signalling pathway; up regulation of DDX58 signaling pathway; up regulation of retinoic acid inducible gene I signaling pathway; up regulation of RIG-I signaling pathway
Parent terms: is a regulation of RIG-I signaling pathway; is a positive regulation of pattern recognition receptor signaling pathway; is a positive regulation of intracellular signal transduction
Regulates: positively regulates RIG-I signaling pathway
Aspect: biological process
Evidence codes: IBA biological aspect of ancestor; IEA electronic annotation

Genes annotated directly (2):
- ZC3HAV1 (zinc finger CCCH-type containing, antiviral 1): involved in, IBA
- ZCCHC3 (zinc finger CCHC-type containing 3): involved in, IBA; IEA

Genes annotated directly: involved in, IEA (7):
DDX60, DHX35, DHX58, PUM1, PUM2, TRIM15, USP15
